Organism: Xenopus tropicalis
Source: Gene Ontology annotations
Aspect: molecular function
Evidence codes: IEA electronic annotation

Genes annotated directly (1):
- atp10b (ATPase, class V, type 10B): enables, IEA

GO term: glycosylceramide flippase activity
Catalysis of the movement of glycosylceramide from the exoplasmic to the cytosolic leaflet of a membrane, using energy from the hydrolysis of ATP. Glycosylceramides are ceramides containing a functional group derived from a sugar.
Identifier: GO:0140351
Synonyms: glycoceramide flippase activity; glycosylceramide flippase activity (exoplasmic to cytosolic leaflet)
Parent terms: is a sphingolipid intramembrane carrier activity; is a flippase activity
